# regulation of MAPK cascade

Organism: Danio rerio
Source: Gene Ontology annotations
Aspect: biological process
Evidence codes: IBA biological aspect of ancestor; IEA electronic annotation; IGI genetic interaction; IMP mutant phenotype

Any process that modulates the frequency, rate or extent of signal transduction mediated by the MAP kinase (MAPK) cascade.

Genes annotated directly (3):
- cnn2 (calponin 2): acts upstream of or within, IMP PMID:16317011
- nod1 (nucleotide-binding oligomerization domain containing 1): acts upstream of or within, IMP PMID:29692779
- raf1a (Raf-1 proto-oncogene, serine/threonine kinase a): acts upstream of or within, IGI with ZFIN:ZDB-MRPHLNO-070519-1, ZFIN:ZDB-MRPHLNO-070519-2, ZFIN:ZDB-MRPHLNO-151208-5 PMID:26280580

Genes annotated directly: involved in, IBA (16):
- csf1ra (colony stimulating factor 1 receptor, a)
- csf1rb (colony stimulating factor 1 receptor, b)
- grapb (GRB2 related adaptor protein b)
- kdr (kinase insert domain receptor (a type III receptor tyrosine kinase))
- kdrl (kinase insert domain receptor like)
- mink1 (misshapen-like kinase 1)
- pak1 (p21 protein (Cdc42/Rac)-activated kinase 1)
- pak4 (p21 protein (Cdc42/Rac)-activated kinase 4)
- pak6b (p21 protein (Cdc42/Rac)-activated kinase 6b)
- si:ch211-167j9.5 (si:ch211-167j9.5)
- si:zfos-2326c3.2 (si:zfos-2326c3.2)
- sla1b (Src like adaptor 1b)
- stk3 (serine/threonine kinase 3 (STE20 homolog, yeast))
- taok1a (TAO kinase 1a)
- taok2a (TAO kinase 2a)
- tnika (TRAF2 and NCK interacting kinase a)

Genes annotated directly: involved in, IEA (4):
- npffr2a (neuropeptide FF receptor 2a)
- tab1 (TGF-beta activated kinase 1/MAP3K7 binding protein 1)
- traf2a (Tnf receptor-associated factor 2a)
- traf2b (Tnf receptor-associated factor 2b)

Further genes annotated to more specific terms (101):
- ankrd6b (ankyrin repeat domain 6b)
- fgf19 (fibroblast growth factor 19)
- mapk8ip2 (mitogen-activated protein kinase 8 interacting protein 2)
- dusp7 (dual specificity phosphatase 7)
- edar (ectodysplasin A receptor)
- si:ch211-195b15.8 (si:ch211-195b15.8)
- dusp1 (dual specificity phosphatase 1)
- alkal2b (ALK and LTK ligand 2b)
- dusp26 (dual specificity phosphatase 26)
- cds1 (CDP-diacylglycerol synthase 1)
- dusp5 (dual specificity phosphatase 5)
- nf1b (neurofibromin 1b)
- zgc:113363 (zgc:113363)
- bcar3 (BCAR3 adaptor protein, NSP family member)
- aida (axin interactor, dorsalization associated)
- pde8a (phosphodiesterase 8A)
- ern2 (endoplasmic reticulum to nucleus signaling 2)
- dact1 (dishevelled binding antagonist of beta catenin 1)
- lamtor1 (late endosomal/lysosomal adaptor, MAPK and MTOR activator 1)
- taok2b (TAO kinase 2b)
- fgf1a (fibroblast growth factor 1a)
- ptpn1 (protein tyrosine phosphatase non-receptor type 1)
- pdgfbb (platelet derived growth factor subunit Bb)
- zdhhc17 (zDHHC palmitoyltransferase 17)
- spred2b (sprouty related EVH1 domain containing 2b)
- dusp29 (dual specificity phosphatase 29)
- gpr37b (G protein-coupled receptor 37b)
- dstyk (dual serine/threonine and tyrosine protein kinase)
- tnfrsf19 (tumor necrosis factor receptor superfamily, member 19)
- il11a (interleukin 11a)
- pigp (phosphatidylinositol glycan anchor biosynthesis, class P)
- spry4 (sprouty homolog 4 (Drosophila))
- dusp19a (dual specificity phosphatase 19a)
- sh3rf1 (SH3 domain containing ring finger 1)
- garem1 (GRB2 associated regulator of MAPK1 subtype 1)
- fgf8b (fibroblast growth factor 8b)
- fgf16 (fibroblast growth factor 16)
- dusp10 (dual specificity phosphatase 10)
- ppef2a (protein phosphatase with EF-hand domain 2a)
- klhdc10 (kelch domain containing 10)
- klhl43 (kelch-like family member 43)
- fgfr3 (fibroblast growth factor receptor 3)
- sack1d (scaffolding CK1 anchoring protein D)
- alkal1 (ALK and LTK ligand 1)
- map2k6 (mitogen-activated protein kinase kinase 6)
- f2rl1.2 (F2R like trypsin receptor 1, tandem duplicate 2)
- fgfr1b (fibroblast growth factor receptor 1b)
- c5ar1 (complement C5a receptor 1)
- dusp3a (dual specificity phosphatase 3a)
- cart3 (cocaine- and amphetamine-regulated transcript 3)
- si:ch73-383l1.1 (si:ch73-383l1.1)
- il17rd (interleukin 17 receptor D)
- sh3rf2 (SH3 domain containing ring finger 2)
- flt4 (fms related receptor tyrosine kinase 4)
- map3k7 (mitogen-activated protein kinase kinase kinase 7)
- pde8b (phosphodiesterase 8B)
- paqr7b (progestin and adipoQ receptor family member VII, b)
- mdfic (MyoD family inhibitor domain containing)
- ptpn2a (protein tyrosine phosphatase non-receptor type 2a)
- si:dkey-175m17.7 (si:dkey-175m17.7)
- tek (TEK tyrosine kinase, endothelial)
- akap13b (A-kinase anchoring protein 13b)
- wnt7ba (wingless-type MMTV integration site family, member 7Ba)
- klhl31 (kelch like family member 31)
- dusp8b (dual specificity phosphatase 8b)
- arrb2a (arrestin, beta 2a)
- fgf17 (fibroblast growth factor 17)
- taok1b (TAO kinase 1b)
- gpr37l1b (G protein-coupled receptor 37 like 1b)
- fgf3 (fibroblast growth factor 3)
- avpi1 (arginine vasopressin induced 1)
- gadd45aa (growth arrest and DNA damage inducible alpha a)
- mapk8ip1a (mitogen-activated protein kinase 8 interacting protein 1a)
- styxl2 (serine/threonine/tyrosine interacting like 2)
- si:ch211-223p8.8 (si:ch211-223p8.8)
- spred3 (sprouty related EVH1 domain containing 3)
- wnt7ab (wingless-type MMTV integration site family, member 7Ab)
- il11b (interleukin 11b)
- axin1 (axin 1)
- fgfr2 (fibroblast growth factor receptor 2)
- dusp16 (dual specificity phosphatase 16)
- cd44b (CD44 molecule (IN blood group) b)
- cart1 (cocaine- and amphetamine-regulated transcript 1)
- gpr37a (G protein-coupled receptor 37a)
- fgfr1a (fibroblast growth factor receptor 1a)
- gpr183a (G protein-coupled receptor 183a)
- igf1rb (insulin like growth factor 1b receptor)
- pdgfc (platelet derived growth factor c)
- apela (apelin receptor early endogenous ligand)
- cd44a (CD44 molecule (IN blood group) a)
- erbb3a (erb-b2 receptor tyrosine kinase 3a)
- gper1 (G protein-coupled estrogen receptor 1)
- si:ch211-191i18.4 (si:ch211-191i18.4)
- pdgfaa (platelet-derived growth factor alpha polypeptide a)
- fgf8a (fibroblast growth factor 8a)
- gpr37l1a (G protein-coupled receptor 37 like 1a)
- spred2a (sprouty related EVH1 domain containing 2a)
- fgfr4 (fibroblast growth factor receptor 4)
- rell1 (RELT like 1)
- mapk8ip1b (mitogen-activated protein kinase 8 interacting protein 1b)
- alk (ALK receptor tyrosine kinase)

Identifier: GO:0043408
Synonyms: regulation of MAP kinase cascade; regulation of MAP kinase kinase kinase cascade; regulation of MAPKKK cascade; regulation of mitogen activated protein kinase cascade; regulation of mitogen activated protein kinase kinase kinase cascade; regulation of mitogen-activated protein kinase cascade
Parent terms: is a regulation of intracellular signal transduction
Regulates: regulates MAPK cascade
Child terms with annotated genes: regulation of stress-activated MAPK cascade (3); negative regulation of MAPK cascade (26); positive regulation of MAPK cascade (66); regulation of JNK cascade (27); regulation of ERK1 and ERK2 cascade (29); regulation of ERK5 cascade (2); regulation of p38MAPK cascade (3)
